NADP+ nucleosidase activity
Homo sapiens, Gene Ontology annotations

Catalysis of the reaction: NADP+ + H2O = ADP-D-ribose 2'-phosphate + nicotinamide + H+.

Identifier: GO:0050135
Synonyms: NADP nucleosidase activity; NADP(+) nucleosidase activity
Parent terms: is a hydrolase activity, hydrolyzing N-glycosyl compounds
Aspect: molecular function
Evidence codes: EXP inferred from experiment; IEA electronic annotation

Genes annotated directly (1):
- SARM1 (sterile alpha and TIR motif containing 1): enables, EXP PMID:29395922; IEA
